Disease: X-linked panhypopituitarism
Species: Xenopus tropicalis
Database: Alliance of Genome Resources disease annotations
Description: A combined pituitary hormone deficiency that has material basis in duplications in the SOX3 gene on chromosome Xq27.1.
Identifier: DOID:0111779
Synonyms: PHPX; pituitary dwarfism IV
Parent terms: is a X-linked monogenic disease; is a combined pituitary hormone deficiency
Evidence codes: IEA electronic annotation

Associated genes (2):
- sox1 (SRY-box 1): implicated via orthology, IEA based on SoxN (Dme)
- sox3 (SRY-box 3): implicated via orthology, IEA based on SOX3 (Hsa)
